# SMAD5 (SMAD family member 5)

Organism: Homo sapiens
Source: ChEA3 tissue library, endocrine glands
Content: genes co-expressed with the factor in samples of this tissue

Co-expressed genes (300):
HOATZ, ZNF699, RP11-713H12.1, ZNF561, RP11-302B13.5, MTCO1P11, CEP44, TBP, CCDC15, CYP4F30P, AP006285.1, AP006285.2, LSM6, UGT1A4, CSMD1, CTB-50L17.14, RASGRP4, CDKL4, SERPINB13, VDAC2, PPIL4, AC006499.6, MTND2P31, OR4L1, KIRREL2,
CASK, KARS1P3, ASMT, RP5-1121H13.1, RP11-577H5.5, THEMIS, AKR1B10, CNOT11, PMP2, TREX1, MED14, RP11-343C2.9, ELMOD1, RP4-775C13.1, CHAD, CRYM, KRT26, NAT16, KARS1, GP5, ATRIP, RP11-452N17.1, CTD-3088G3.8, SRPK3, VNN2,
RP5-1063M23.3, TP53AIP1, RPL7AP14, ZNF362, RPL21P18, SLC6A14, CAPN12, TRAPPC4, CTD-2206N4.4, EEF1AKMT3, MVB12A, KBTBD2, RP11-730A19.5, PDCD6IPP2, COMMD1, MX2, C11orf98, RND1, HNRNPA1P3, BPIFB1, BNIPL, BRICD5, CYC1, ASAH2B, SLC35A5,
NCDN, CEACAM5, AC012454.4, CCDC171, LRRC36, AC016582.2, VIPR2, SKA1, ANKDD1A, TMEM106A, WIZ, AC005154.7, TCAF2, PPP3CA, RP11-1348G14.1, TMEM105, COG8, ADRA1A, GTPBP8, PCDHGA6, ZNF835, RPS3AP46, CRABP2, ACAA2, PEX2,
ZFP64, NEK10, PRORSD1P, AL645728.1, NIFK, BEST1, CEBPA, AGBL3, CDH12, WARS2, CROCCP2, UPK3BL1, THAP6, RP11-402K9.1, NOP2, KLF2P4, POMP, GART, NXNL2, GPR161, NEXN, TMC2, DAND5, DCUN1D2, EFNA1,
PGA3, RP11-613M5.2, WDR3, MFN1, SEC61G, SLC22A11, SFXN5, PLBD1, FGD5P1, KBTBD12, CEP20, FBXL8, ADH7, ZNF577, LPCAT3, COX17, AC022210.2, TMEM117, GLB1L3, EIF2S1, PIH1D2, GUSBP1, CCNI2, USP51, FCHO1,
PSG5, TTC7B, ZNF85, PNO1, ZNF254, A2ML1, PIP5KL1, AC009967.3, RRAS, KRABD5, SOX13, PSMF1, RGL1, RPL21P13, OLAH, P3H4, SCN2B, DHX30, G2E3, RPS6P20, C19orf25, RHOXF2B, GHR, PHAF1, LINC02210,
TBR1, RRP7BP, UBAP1, RIC8B, SRC, CEP68, KCNK6, POMK, RP11-291L19.1, B3GALT1, SLC2A6, STXBP4, AC005251.3, NOVA2, COX5A, PIGR, PTPN2, RNF141, ELP3, ELP1, ZNF200, DDX19A, ATRAID, DGCR5, NIP7,
ZNF90P3, PAFAH1B2, ZNF208, ZNF558, MLST8, RP11-2I17.1, SEZ6, ZNF623, ZNF766, SNRPG, TMEM91, ETAA1, IRAK4, MS4A2, HNRNPUL1, MCPH1, PKD1L2, ZNF528, CCDC170, PIP5K1B, NIBAN3, RP11-407P2.1, ARRB1, TTF2, FPR2,
RBM41, LDLRAD2, LARP4, AMER2, IL15, LAIR1, EIF3E, ROCK1, ST20, NBR2, WDR31, LGALS3BP, ABCC6, TOP1, PNPLA1, POLR2J3, APBA3, CEP97, SNRPB, DISC1, CD84, AMN1, CCDC146, ZDHHC13, FGD5,
LRRC10, GTF2H2B, ALG9, RSRC1, ASRGL1, TCTN2, HSD17B1, INTS6, NEU3, TMEM266, TMEM143, LRRN4CL, ZCCHC8, TBX4, PDS5A, UBE2Q2P1, KIF18A, CNR2, ARID3B, CLPX, GNAQ, ZNF549, DPH6, EFCAB11, PDE3B,
OGG1, MRS2, ST18, LRRC37A5P, RP11-267J23.1, COMMD2, KATNBL1, NSMCE2, CXCR2, CACNG8, AC090498.1, SNX15, ZNF707, CLCN2, CDH17, ZNF595, MTND6P4, RPL23AP53, C1orf174, ANKRD44, RGS11, C16orf54, FABP2, PPP1R13B, EFTUD2
